# Meckel syndrome

Organism: Mus musculus
Source: Alliance of Genome Resources disease annotations
Evidence codes: IEA electronic annotation; TAS traceable author statement

A ciliopathy that is characterized by renal cystic dysplasia, occipital encephalocele, polydactyly (post axial), hepatic developmental defects, and pulmonary hypoplasia.

Associated genes (11):
- Mks1 (MKS transition zone complex subunit 1): implicated, TAS (Mks1<krc>) PMID:19776033; TAS (Mks1<tm1a(EUCOMM)Wtsi>) PMID:23454480; TAS (Mks1<hlb614>) PMID:21045211 | implicated via orthology, IEA based on mks-1 (Cel)
- Tmem231 (transmembrane protein 231): implicated via orthology, IEA based on tmem-231 (Cel)
- B9d1 (B9 protein domain 1): implicated, TAS (B9d1<tm1a(EUCOMM)Wtsi>) PMID:21763481
- Nphp4 (nephronophthisis 4 (juvenile) homolog (human)): implicated via orthology, IEA based on nphp-4 (Cel)
- Cep55 (centrosomal protein 55): implicated, TAS (Cep55<em1.1Hyli>) PMID:33475699
- Cc2d2a (coiled-coil and C2 domain containing 2A): implicated, TAS (Cc2d2a<tm1Asw>) PMID:24947469
- Tbc1d32 (TBC1 domain family, member 32): implicated, TAS (Tbc1d32<b2b2284Clo>)
- Rpgrip1l (Rpgrip1-like): implicated, TAS (Rpgrip1l<tm1Urt>) PMID:17558409
- Tmem67 (transmembrane protein 67): implicated, TAS (Tmem67<tm1Dgen>) PMID:23283079 | implicated via orthology, IEA based on mks-3 (Cel)
- Txndc15 (thioredoxin domain containing 15): implicated, TAS (Txndc15<em1Cya>) PMID:41518077
- bpck: implicated, TAS (bpck) PMID:19211713

Further genes annotated to more specific terms (7):
Nphp3, Kif14, Cep290, B9d2, Tmem216, Tctn2, Tmem107

Identifier: DOID:0050778
Synonyms: Meckel Gruber syndrome; MKS
Parent terms: is a ciliopathy
Child terms with annotated genes: Meckel syndrome 9 (1); Meckel syndrome 10 (1); Meckel syndrome 11 (1); Meckel syndrome 12 (1); Meckel syndrome 1 (1); Meckel syndrome 2 (1); Meckel syndrome 3 (1); Meckel syndrome 4 (1); Meckel syndrome 5 (1); Meckel syndrome 6 (1); Meckel syndrome 7 (1); Meckel syndrome 8 (1); Meckel syndrome 14 (1); Meckel syndrome 13 (1)
